GO term: cargo receptor ligand activity
Species: Rattus norvegicus
Database: Gene Ontology annotations
Description: The activity of a gene product that interacts with a cargo receptor and initiates endocytosis.
Identifier: GO:0140355
Parent terms: is a protein binding
Aspect: molecular function
Evidence codes: ISO sequence orthology

Genes annotated directly (2):
- Cblif (cobalamin binding intrinsic factor): enables, ISO
- Tcn2 (transcobalamin 2): enables, ISO
